Organism: Rattus norvegicus
Source: Rat Genome Database disease ontology annotations
Evidence codes: ISO sequence orthology

Genes annotated directly (1):
- Ascc1 (activating signal cointegrator 1 complex subunit 1): ISO from OMIM; ISO from ClinVar PMID:16199547

Disease: Spinal Muscular Atrophy with Congenital Bone Fractures 2
Identifier: DOID:9007555
Synonyms: SMABF2
Parent terms: is a Spinal Muscular Atrophy with Congenital Bone Fractures
